Relations of Homo sapiens EPS8L3 in curated interaction databases, through Pathway Commons

EPS8L3 interacts with ABI1 (BioGRID) [PMID 14565974]; CD3E (IntAct) [PMID 17617578]; FASLG (IntAct/BioGRID) [PMID 19807924]; HDAC6 (BioGRID) [PMID 35676659]; SRPK2 (IntAct/BioGRID) [PMID 23602568]; ZRANB1 (BioGRID) [PMID 35944360].
EPS8L3 is in a complex with ABI1 (CORUM) [PMID 14565974]; SOS1 (CORUM) [PMID 14565974].